# aldo-keto reductase (NADP) activity (GO:0004033)

Organism: Homo sapiens
Source: miEAA, GO Annotations indirect mature

microRNAs (243):
hsa-let-7b-5p, hsa-miR-1-3p, hsa-miR-103b, hsa-miR-106a-5p, hsa-miR-106b-5p, hsa-miR-1200, hsa-miR-1207-5p, hsa-miR-122-5p, hsa-miR-1224-3p, hsa-miR-1228-3p, hsa-miR-1244, hsa-miR-1246, hsa-miR-1247-3p, hsa-miR-1277-5p, hsa-miR-128-3p, hsa-miR-1285-3p, hsa-miR-1286, hsa-miR-129-5p, hsa-miR-1290, hsa-miR-1298-5p, hsa-miR-1302, hsa-miR-1303, hsa-miR-1304-3p, hsa-miR-1307-3p, hsa-miR-1321,
hsa-miR-134-5p, hsa-miR-135a-3p, hsa-miR-142-3p, hsa-miR-143-3p, hsa-miR-143-5p, hsa-miR-144-5p, hsa-miR-145-5p, hsa-miR-1468-5p, hsa-miR-155-5p, hsa-miR-15a-5p, hsa-miR-15b-5p, hsa-miR-16-5p, hsa-miR-17-5p, hsa-miR-186-5p, hsa-miR-1910-3p, hsa-miR-193b-5p, hsa-miR-195-5p, hsa-miR-196a-3p, hsa-miR-197-3p, hsa-miR-20a-3p, hsa-miR-20a-5p, hsa-miR-20b-5p, hsa-miR-212-5p, hsa-miR-216a-3p, hsa-miR-216a-5p,
hsa-miR-2276-3p, hsa-miR-2467-3p, hsa-miR-3065-5p, hsa-miR-3118, hsa-miR-3120-5p, hsa-miR-3123, hsa-miR-3133, hsa-miR-3135b, hsa-miR-3136-5p, hsa-miR-3162-5p, hsa-miR-3164, hsa-miR-3167, hsa-miR-3179, hsa-miR-3185, hsa-miR-3187-3p, hsa-miR-3187-5p, hsa-miR-3194-3p, hsa-miR-3199, hsa-miR-325, hsa-miR-329-3p, hsa-miR-335-3p, hsa-miR-345-5p, hsa-miR-34a-5p, hsa-miR-34b-3p, hsa-miR-3606-3p,
hsa-miR-3609, hsa-miR-3611, hsa-miR-3612, hsa-miR-3613-3p, hsa-miR-3614-5p, hsa-miR-362-3p, hsa-miR-3622a-3p, hsa-miR-3622b-3p, hsa-miR-3652, hsa-miR-3658, hsa-miR-365a-5p, hsa-miR-365b-5p, hsa-miR-3663-5p, hsa-miR-3664-5p, hsa-miR-3672, hsa-miR-3680-3p, hsa-miR-3681-3p, hsa-miR-3688-5p, hsa-miR-3919, hsa-miR-3940-3p, hsa-miR-411-5p, hsa-miR-424-5p, hsa-miR-4268, hsa-miR-4269, hsa-miR-4270,
hsa-miR-4282, hsa-miR-4284, hsa-miR-4298, hsa-miR-4324, hsa-miR-4430, hsa-miR-4433a-3p, hsa-miR-4435, hsa-miR-4438, hsa-miR-4439, hsa-miR-4441, hsa-miR-4474-3p, hsa-miR-450b-5p, hsa-miR-4511, hsa-miR-4513, hsa-miR-452-5p, hsa-miR-4522, hsa-miR-4537, hsa-miR-4635, hsa-miR-4638-5p, hsa-miR-4648, hsa-miR-4676-3p, hsa-miR-4694-3p, hsa-miR-4695-5p, hsa-miR-4701-5p, hsa-miR-4708-3p,
hsa-miR-4708-5p, hsa-miR-4716-5p, hsa-miR-4732-3p, hsa-miR-4736, hsa-miR-4739, hsa-miR-4755-3p, hsa-miR-4756-5p, hsa-miR-4757-5p, hsa-miR-4763-3p, hsa-miR-4766-5p, hsa-miR-4770, hsa-miR-4772-3p, hsa-miR-4781-3p, hsa-miR-4796-3p, hsa-miR-483-5p, hsa-miR-497-5p, hsa-miR-504-3p, hsa-miR-507, hsa-miR-513a-3p, hsa-miR-513c-3p, hsa-miR-5189-5p, hsa-miR-518a-5p, hsa-miR-5193, hsa-miR-519d-3p, hsa-miR-520g-3p,
hsa-miR-520h, hsa-miR-526b-3p, hsa-miR-526b-5p, hsa-miR-527, hsa-miR-541-3p, hsa-miR-544b, hsa-miR-548ah-5p, hsa-miR-548ao-5p, hsa-miR-548aw, hsa-miR-548ax, hsa-miR-548s, hsa-miR-557, hsa-miR-5585-3p, hsa-miR-5585-5p, hsa-miR-5691, hsa-miR-5693, hsa-miR-5698, hsa-miR-578, hsa-miR-588, hsa-miR-596, hsa-miR-6088, hsa-miR-612, hsa-miR-6131, hsa-miR-615-5p, hsa-miR-628-3p,
hsa-miR-648, hsa-miR-6499-3p, hsa-miR-650, hsa-miR-6500-3p, hsa-miR-6510-3p, hsa-miR-6511a-5p, hsa-miR-654-5p, hsa-miR-660-3p, hsa-miR-661, hsa-miR-670-3p, hsa-miR-6715b-5p, hsa-miR-6736-3p, hsa-miR-6741-3p, hsa-miR-6744-3p, hsa-miR-6749-3p, hsa-miR-6753-5p, hsa-miR-6754-5p, hsa-miR-6760-5p, hsa-miR-6769a-5p, hsa-miR-6769b-5p, hsa-miR-6787-3p, hsa-miR-6791-3p, hsa-miR-6804-3p, hsa-miR-6805-3p, hsa-miR-6808-3p,
hsa-miR-6813-3p, hsa-miR-6820-3p, hsa-miR-6829-3p, hsa-miR-6832-5p, hsa-miR-6838-5p, hsa-miR-6849-3p, hsa-miR-6854-5p, hsa-miR-6855-3p, hsa-miR-6857-3p, hsa-miR-6860, hsa-miR-6861-3p, hsa-miR-6864-3p, hsa-miR-6864-5p, hsa-miR-6869-5p, hsa-miR-6878-3p, hsa-miR-6878-5p, hsa-miR-6888-3p, hsa-miR-6889-3p, hsa-miR-6890-3p, hsa-miR-6890-5p, hsa-miR-7-5p, hsa-miR-7108-5p, hsa-miR-7113-5p, hsa-miR-7150, hsa-miR-7151-3p,
hsa-miR-7515, hsa-miR-758-3p, hsa-miR-7704, hsa-miR-7705, hsa-miR-8052, hsa-miR-8055, hsa-miR-8485, hsa-miR-873-3p, hsa-miR-876-5p, hsa-miR-891a-3p, hsa-miR-892c-3p, hsa-miR-9-5p, hsa-miR-922, hsa-miR-92a-2-5p, hsa-miR-93-5p, hsa-miR-939-3p, hsa-miR-943, hsa-miR-98-5p
